Organism: Drosophila melanogaster
Source: Gene Ontology annotations
Aspect: biological process
Evidence codes: IGI genetic interaction; IMP mutant phenotype

Genes annotated directly (7):
- Rac1 (Rac1): involved in, IGI with RhoGEF4 PMID:36917931
- slam (slow as molasses): involved in, IMP PMID:24368071
- Rint1 (RAD50 interactor 1): involved in, IMP PMID:22685323
- Zw10 (Zeste-white 10): involved in, IMP PMID:22685323
- Synd (Syndapin): involved in, IMP PMID:23926047
- RhoGEF4 (Rho guanine nucleotide exchange factor 4): involved in, IMP PMID:36917931
- vib (vibrator): involved in, IMP PMID:16431372; IMP PMID:16684816

Further genes annotated to more specific terms (3):
Arf1, Asap, AP-2alpha

GO term: cleavage furrow ingression
Advancement of the cleavage furrow from the outside of the cell inward towards the center of the cell. The cleavage furrow acts as a 'purse string' which draws tight to separate daughter cells during cytokinesis and partition the cytoplasm between the two daughter cells. The furrow ingresses until a cytoplasmic bridge is formed.
Identifier: GO:0036090
Synonyms: cleavage furrow contraction
Parent terms: is a cytokinetic process; is a plasma membrane invagination; part of cytoskeleton-dependent cytokinesis
Child terms with annotated genes: mitotic cleavage furrow ingression (3)
